sperm DNA condensation
Sus scrofa, Gene Ontology annotations

The progressive compaction of the spermatid chromatin so that it reaches a level of condensation that is not compatible with nuclear activities such as transcription or DNA replication.

Identifier: GO:0035092
Synonyms: sperm chromatin condensation
Parent terms: is a chromatin organization; part of spermatid nucleus differentiation
Aspect: biological process
Evidence codes: IEA electronic annotation; ISS sequence or structural similarity

Genes annotated directly (2):
- TNP1 (transition protein 1): involved in, ISS
- TNP2 (transition protein 2): involved in, ISS

Genes annotated directly: involved in, IEA (10):
- RNF8 (ring finger protein 8)
- CCER1 (coiled-coil glutamate rich protein 1)
- PIWIL1 (piwi like RNA-mediated gene silencing 1)
- TSSK6 (testis specific serine kinase 6)
- CHD5 (chromodomain helicase DNA binding protein 5)
- PSME4 (proteasome activator subunit 4)
- KAT5 (lysine acetyltransferase 5)
- BRDT (bromodomain testis associated)
- SYCP3 (synaptonemal complex protein 3)
- PRM1 (protamine 1)
